Burkitt lymphoma
Homo sapiens, Human Phenotype Ontology gene annotations

A form of undifferentiated malignant lymphoma commonly manifested as a large osteolytic lesion in the jaw or as an abdominal mass.

Identifier: HP:0030080
Parent terms: is a Non-Hodgkin lymphoma

Genes with this phenotype in their diseases (8):
- FAS (Fas cell surface death receptor): Autoimmune lymphoproliferative syndrome (ORPHA:3261, occasional)
- RHOH (ras homolog family member H): epidermodysplasia verruciformis, susceptibility to, 4 (OMIM:618307, 1/2)
- CASP10 (caspase 10): Autoimmune lymphoproliferative syndrome (ORPHA:3261, occasional)
- NFATC2 (nuclear factor of activated T cells 2): joint contractures, osteochondromas, and B-cell lymphoma (OMIM:620232, 1/1)
- FASLG (Fas ligand): Autoimmune lymphoproliferative syndrome (ORPHA:3261, occasional)
- SH2D1A (SH2 domain containing 1A): X-linked lymphoproliferative disease due to SH2D1A deficiency (OMIM:308240, 2/13)
- MYC (MYC proto-oncogene, bHLH transcription factor): Burkitt lymphoma (OMIM:113970)
- XIAP (X-linked inhibitor of apoptosis): X-linked lymphoproliferative disease due to SH2D1A deficiency (OMIM:308240, 2/13)
